# progressive muscle detachment

Organism: Caenorhabditis elegans
Source: WormBase phenotype annotations

The connection between cell(s) whose principal function is to provide contractile forces and its neighboring cells or tissues diminishes over time.

Genes whose perturbation gives this phenotype (8):
- F54H5.3 (Major sperm protein): (allele) WB:WBVar00241560
- unc-23 (BAG domain-containing protein): (allele) WB:WBVar00142919; (allele) WB:WBVar00143119
- mua-2: (allele) WB:WBVar00241550
- F54H5.14 (Lipid-binding serum glycoprotein C-terminal domain-containing protein): (allele) WB:WBVar00241560
- klf-3 (Kruppel-like factor 3): (allele) WB:WBVar00241560
- mua-4: (allele) WB:WBVar00241567
- mua-3 (Transmembrane cell adhesion receptor mua-3): (allele) WB:WBVar00241563
- mua-5: (allele) WB:WBVar00241568

Identifier: WBPhenotype:0000476
Parent terms: is a muscle detached
